Gene set: ARNT
Species: Homo sapiens
Database: Harmonizome dataset JASPAR Predicted Transcription Factor Targets
Description: aryl hydrocarbon receptor nuclear translocator. This gene encodes a protein containing a basic helix-loop-helix domain and two characteristic PAS domains along with a PAC domain. The encoded protein binds to ligand-bound aryl hydrocarbon receptor and aids in the movement of this complex to the nucleus, where it promotes the expression of genes involved in xenobiotic metabolism. This protein is also a co-factor for transcriptional regulation by hypoxia-inducible factor 1. Chromosomal translocation of this locus with the ETV6 (ets variant 6) gene on chromosome 12 have been described in leukemias. Alternative splicing results in multiple transcript variants. [provided by RefSeq, Oct 2013] (NCBI Entrez Gene Database, 405)
Link: http://www.ncbi.nlm.nih.gov/gene/405
Set type: transcription factor
Association: target gene-transcription factor associations predicted using known transcription factor binding site motifs
Measurement: association by computational motif search

Genes (118):
SLC35F6, PDIA2, AHCYL2, MYL10, CCNJ, METTL13, FAM168A, ZNF830, SLC22A12, NMB, H2AC8, RHBDD2, TMC8, DGKZ, PUS1, SNORD33, PIKFYVE, ZNF239, ASPRV1, SPTBN4, MYRIP, GRAMD1A, NEDD4L, SOCS7, MYH11,
PIANP, BLTP2, LSM6, PARD6G, DAND5, SLC49A4, TEAD1, RARRES2, SUPT7L, GPR142, SRF, GALR1, LRRIQ4, PCYOX1, SPTLC1, CBX3, DUSP3, DNAAF2, MYL2, CCNJL, TMEM59L, NMNAT3, SLITRK2, ZNF536, NUMB,
CCL28, PLIN3, TMEM178B, ANXA3, MMP23B, EYA4, MIR337, CNTNAP1, TRIM39, MORC4, DERA, IPO8, RRM2B, TBCE, AKR1A1, NUP43, IMPG1, CCDC9, UAP1L1, VAMP7, RPH3AL, HELB, KIAA2013, TNNT3, CHRM4,
PRIM2, RPS4Y2, NCALD, CFAP58, CIMIP1, DUSP23, PLCD4, FXYD4, ARF1, PINK1, FHIP2A, KMT2A, SMG9, NUP62, MFN1, SAP130, GPKOW, FAM193B, CAPN3, DNMT1, OR4F15, PDE2A, AP3M2, PRSS35, LTBP4,
ALDH1L1, ATP6V0A2, C2CD5, ZBTB14, IKZF4, RAD50, OTOP3, PREX1, TGM1, PNN, PUM2, SRFBP1, ATCAY, TSHZ2, SAMD4A, C19orf53, SARS2, NOS1AP
